RPL37P1
Homo sapiens, miEAA, NPInter mature

microRNAs (3):
- hsa-miR-300
- hsa-miR-532-3p
- hsa-miR-381-3p
